Organism: Gallus gallus
Source: Gene Ontology annotations
Aspect: cellular component
Evidence codes: IBA biological aspect of ancestor; IEA electronic annotation; ISS sequence or structural similarity

Genes annotated directly (5):
- DAD1 (defender against cell death 1): part of, IEA; IBA
- DDOST (dolichyl-diphosphooligosaccharide--protein glycosyltransferase non-catalytic subunit): part of, IBA; ISS
- OSTC: part of, IEA; IBA
- RPN2 (ribophorin II): part of, IEA; IBA
- TMEM258 (transmembrane protein 258): part of, IEA

Genes annotated directly: part of, IBA; IEA (4):
A0A8V1AFT8, STT3B, TUSC3, MAGT1

GO term: oligosaccharyltransferase complex
A protein complex that is found in the endoplasmic reticulum membrane of eukaryotes and transfers lipid-linked oligosaccharide precursor to asparagine residues on nascent proteins. The complex includes at least eight non-identical subunits. Different forms of the complex containing distinct subunits have been detected in mammals.
Identifier: GO:0008250
Synonyms: oligosaccharyl transferase complex; OST complex
Parent terms: is a membrane protein complex; is a endoplasmic reticulum protein-containing complex; is a transferase complex; part of endoplasmic reticulum membrane
Child terms with annotated genes: oligosaccharyltransferase complex A (3); oligosaccharyltransferase complex B (5)
